Organism: Homo sapiens
Source: Harmonizome dataset CCLE Cell Line Gene Expression Profiles
Set type: cell line
Association: gene-cell line associations by differential expression of gene across cell lines
Measurement: gene expression by microarray

High expression (353):
MTG2 TNPO2 XPO6 NT5C SH2B1 VPS35L SHISA3 SCAND1 CATSPER1 ERMARD UBE4A MAPK3 ZNF771 CDIPT TMEM219 PRPF6 RNASEH2A NDOR1 DYNLL1 ERCC2 TCEA2 SHBG ZSWIM3 C19orf44 BABAM1
HYLS1 ZNF747 KCNU1 C22orf46P ZC3H7B AMZ2 DCUN1D3 PAGR1 IFT46 EPN2 STAU1 MRGBP ORAI3 CD2BP2 NDUFB7 GTF3C1 TBC1D20 STT3A ADCK2 UBFD1 NSMCE1 COQ7 SLCO4A1 ZNF764 HIKESHI
ZNF345 WDR54 TPD52L2 PGPEP1 LCMT1 REX1BD YWHAH-AS1 TUBGCP6 TAF7 MVB12A TRIML2 CDS2 CPNE1 WDR83OS SNX17 GALR3 PALB2 UCKL1 EP300 ZBTB7C-AS2 NPBWR1 RTBDN APLP2 USP22 TMEM161A
DOC2A TAOK2 SMIM7 UBA52 TOMM22 DNAAF8 ZNF688 ZNF446 LCNL1 SYNDIG1L FRMD1 PRR14 RPRD1B CASP4 RNF40 SPATA3 USE1 MIR1-1HG SLC9A8 DNASE2 ABHD16B CSE1L IL18 PHGDH RBX1
INTS14 CHAT OGFR ZFP64 NLRX1 DENND10P1 SSBP4 TMEM25 CDH4 APOA5 ZNF768 SLC4A3 AURKA CXCR1 ANKRD19P APBB1 LMAN1L FAM99B CEP164 AMFR RHBDD3 NLGN2 MED17 LOC100506368 POGLUT3
FBP2 ZNF677 ANGPT4 STPG4 IFT52 THUMPD1 OXER1 CSH2 MOSMO TSPO ZNF419 LINC02875 LOC100130428 SLC25A5 SIGLEC1 PABPC1L HRAS RPL3 NOSIP PRKACA BRD4 KDM8 ZNF408 NDUFA13 KCTD17
HOXD9 ARFGAP1 KCNJ5-AS1 VPS28 MT4 CRYAA MICOS13 EMC9 TNRC6A MIRLET7BHG NKX2-5 ZDHHC8 POLL TENT4A MOCS3 FAM201A MRPL40 HACL2 DSCR10 AVPR1B KRABD3 STX1B CHADL ZNF865 FIBP
ZNF48 MPST PICSAR TLL1 IP6K1 TWF2 SCN10A NSMCE3 SGF29 NSUN2 IGBP1 IRGC IL7R SYS1 LLGL1 OCEL1 PRR30 GZMM YJEFN3 ZNF212 CYB561D1 LRRC43 DCDC2B PRDX2 CTDNEP1
NPC2 OSBPL2 DHRS2 CHST14 CASKIN2 ADAD2 SNX14 ABCA5 KCNG2 REEP2 CNTROB H1-1 PDGFB RTF2 NPFFR1 CBX7 NCOA5 GADD45GIP1 CBARP PAFAH1B2 GTPBP6 AGRP KRTAP4-11 GID8 PGBDF
CDKN2A-AS1 ZNF414 PCMTD2 HES7 VMO1 ZACN USP19 PRKAR1A TXNRD2 PRSS36 SHMT1 FBXL8 QSOX1 SHH PACRGL TMEM94 OXT MRI1 NXNL1 ADAMTS16 MAGEB2 LPAR2 ACTL10 FBXW9 TMEM128
RPUSD4 CINP B3GNT6 PTDSS2 ATP2A1 PRR34 PTGER1 GPT ZSWIM1 NEURL4 NR2E3 PMM1 MMP11 TMEM190 RPAP1 C22orf42 GNLY PLS3 EXOC3L1 PTH1R CSTF1 ZNF785 SUN5 INPP5E HOXC5
STK25 LAMTOR1 MRGPRG-AS1 CCT7 SFI1 PSMA7 LMNTD2 YWHAH MON1B LOC440434 ACTN3 SPNS1 HYI CDK5RAP1 ZNF479 OPN4 SPG21 FAM225A CCNP RBM3 MIF DIDO1 RIMS1 BRD9 GP9
NOVA2 TMPRSS6 ATP6AP2 TLCD5 CUL5 INPPL1 SLC6A7 ACBD4 ZNF527 CASP5 D2HGDH KATNIP BARHL1 SLC2A10 RAX2 KISS1 RPL13A ROMO1 STX10 PLCB3 MIS12 LOC100128653 ZNF69 PRSS58 TPSAB1
FADS1 TRPC4AP PKD2L1 PGLYRP1 CYP26B1 GCGR PPP4C RBM39 EED YTHDF1 BCORL1 COG1 MEIS3 RIPPLY1 TMX3 CIITA GNB1L DYNC2H1 COG4 P3H3 ALX4 LMNB2 DTD1 AARS1 CMTM3
PIGL PIGU MARF1

Low expression (222):
HECTD3, BTBD16, LINC00520, TUBB4A, PLPPR4, TAFA2, ST7-OT4, ATP1B2, SLCO1A2, CASQ1, LOC400620, VPS52, PSMB2, GAPT, GNL2, OMG, WNT2, ASB17, IDI2-AS1, SVIL, TNPO3, LINC00488, TEX55, ERI3, DICER1,
TRAF7, CCNT1, RNF126, KIAA1210, PPP1R11, LOC730236, HEATR9, ACVR1C, EXOSC10, SRFBP1, SORCS3, GKN2, PRKCSH, LRRC72, SLC9B1, CLSTN2, SF3B4, CFAP57, SMIM2-AS1, RAB39A, PTGER2, GAB3, KLHDC3, C1orf50, CPNE4,
PAPPA, L3MBTL4, ZC3H12A, PMS2P1, CFL1, TCN1, ZNF652, DNAJC2, GPR17, CAGE1, DBIL5P2, RAB3IL1, KCNJ13, CFHR5, ZNF394, CAMTA1, DENND2C, SCAF1, CCDC110, ACOT13, SLC39A2, BSG, GPR3, RAB3C, CDK15,
MRTO4, GAS2, MAK, COLGALT2, TNFRSF17, BANF1, SLITRK5, PDGFRA, COL6A5, FPR3, MAML2, DCLRE1C, ABCB9, BLOC1S1, MORC2-AS1, LGR5, EGFLAM-AS2, DKFZp434L192, GAR1, ZNF154, SRD5A3, LINC00161, TPRG1, LRRC37A3, AFG1L,
CLEC4D, TRAPPC1, TMPRSS11B, MRPS21, ZNF274, GIMAP4, PTHLH, MUCL3, PA2G4, CBX5, PCGF1, YWHAG, LYSMD1, HERC3, ESYT3, FOXR2, BLNK, PPP1R36, CCR5, LOC100506489, BCL7B, LGSN, ELAVL2, PMF1, THSD7A,
LINC00470, LYPD6B, H2BC12, STXBP5L, PAK1IP1, CACNA2D4, RAP1A, CYP2A13, PPP3R2, LOC100505609, SULT1B1, OR10A5, IGLV3-25, CDC34, GPATCH11, ANKRD13C-DT, ADGRG7, SNORA71B, C11orf42, MAPK8, TNPO1, NCSTN, FAM124B, FIBIN, UBAP2L,
B3GALT1, RSPRY1, GLI1, CHN2, PTPRT, TRAV39, ZYG11A, UGCG, LOC100505685, CYP3A5, HGS, FAM222B, LOC653739, CERS3, OTC, PSG2, LRRN3, UHMK1, SYNC, TAS2R50, MBNL3, MARCHF1, STK40, KCNAB1, KRCC1,
ST8SIA2, STAG3, CCL26, FCAMR, STRN4, KCNK2, ATF7, PIK3R1, CUX1, LOC100507389, ENAM, MYOT, SPATA13, TDRG1, CTCFL, PHYHIPL, ZNF385A, DMC1, LRRC58, CAPN15, KCTD20, CNBD2, SPMIP3, LOC100130264, B3GALT5-AS1,
KRT2, ZNF660, PSG11, ENOX1, SSBP2, PRKG2, SF3A2, ST6GALNAC3, IBSP, KRT24, VAT1L, ELOA2, TRPV3, ISX, POPDC1-AS1, LRAT, GYS2, RNASE7, NPY5R, ROS1, VPS45, APOBEC4

Gene set: SLR20
cell line derived from kidney (Cancer Cell Line Encyclopedia)
